# regulation of vasculogenesis

Organism: Mus musculus
Source: Gene Ontology annotations
Aspect: biological process
Evidence codes: IEA electronic annotation; IGI genetic interaction; ISO sequence orthology; ISS sequence or structural similarity

Any process that modulates the frequency, rate or extent of vasculogenesis.

Genes annotated directly (3):
- Emp2 (epithelial membrane protein 2): involved in, ISS; IEA; ISO
- Hey1 (hairy/enhancer-of-split related with YRPW motif 1): involved in, IGI with Hey2 PMID:15107403
- Hey2 (hairy/enhancer-of-split related with YRPW motif 2): involved in, IGI with UniProtKB:Q9WV93 PMID:15107403

Further genes annotated to more specific terms (14):
- Rtn4 (reticulon 4)
- Cd34 (CD34 antigen)
- Ramp2 (receptor (calcitonin) activity modifying protein 2)
- Rap1a (Rap1a member of RAS oncogene family)
- Adm (adrenomedullin)
- Tmem100 (transmembrane protein 100)
- Dsp (desmoplakin)
- Asb4 (ankyrin repeat and SOCS box-containing 4)
- Rras (RAS oncogene related)
- Ucn2 (urocortin 2)
- Rin2 (Ras and Rab interactor 2)
- Rapgef2 (Rap guanine nucleotide exchange factor (GEF) 2)
- Kdr (kinase insert domain protein receptor)
- Ceacam1 (CEA cell adhesion molecule 1)

Identifier: GO:2001212
Synonyms: regulation of vascular morphogenesis
Parent terms: is a regulation of cell differentiation
Regulates: regulates vasculogenesis
Child terms with annotated genes: negative regulation of vasculogenesis (2); positive regulation of vasculogenesis (12)
